# FMN adenylyltransferase activity

Organism: Escherichia coli K-12
Source: Gene Ontology annotations
Aspect: molecular function
Evidence codes: IEA electronic annotation; IGI genetic interaction; ISS sequence or structural similarity

Catalysis of the reaction: ATP + FMN = diphosphate + FAD.

Genes annotated directly (1):
- ribF (bifunctional riboflavin kinase/FMN adenylyltransferase): enables, IGI with UniProtKB:P54575 PMID:9473052; IEA; ISS

Identifier: GO:0003919
Synonyms: ATP:FMN adenylyltransferase activity
Parent terms: is a adenylyltransferase activity
